Organism: Homo sapiens
Source: miEAA, miRWalk GO mature

microRNAs (363):
hsa-miR-125a-3p, hsa-miR-423-5p, hsa-miR-625-5p, hsa-miR-449c-5p, hsa-miR-519a-3p, hsa-miR-346, hsa-miR-205-5p, hsa-let-7i, hsa-miR-18b-5p, hsa-miR-301b-3p, hsa-miR-605-5p, hsa-miR-181b-5p, hsa-miR-142-5p, hsa-miR-20a-5p, hsa-miR-92b-3p, hsa-miR-16-1-3p, hsa-miR-197-3p, hsa-miR-125b-5p, hsa-miR-223-3p, hsa-miR-769-5p, hsa-miR-93-5p, hsa-miR-99a-5p, hsa-miR-148b-5p, hsa-miR-320b, hsa-miR-589-3p,
hsa-miR-194-5p, hsa-miR-1914-3p, hsa-miR-103a-2-5p, hsa-miR-92a-1-5p, hsa-miR-4326, hsa-miR-548d-3p, hsa-miR-330-3p, hsa-miR-32-5p, hsa-miR-337-3p, hsa-miR-425-3p, hsa-miR-542-5p, hsa-miR-126-3p, hsa-miR-3157-5p, hsa-miR-661, hsa-miR-152-3p, hsa-miR-200c-3p, hsa-miR-302d-3p, hsa-miR-362-5p, hsa-miR-222-3p, hsa-miR-143-3p, hsa-miR-320d, hsa-miR-516a-5p, hsa-miR-3929, hsa-miR-3928-3p, hsa-miR-10b-5p,
hsa-miR-451a, hsa-miR-551b-3p, hsa-miR-2110, hsa-miR-105-5p, hsa-miR-378a-3p, hsa-miR-181c-5p, hsa-miR-374a-5p, hsa-miR-148b-3p, hsa-miR-221-3p, hsa-miR-449b-5p, hsa-miR-509-3p, hsa-miR-23a-3p, hsa-miR-484, hsa-miR-28-5p, hsa-miR-217-5p, hsa-miR-1228-3p, hsa-miR-1226-5p, hsa-miR-219a-5p, hsa-miR-148a-3p, hsa-miR-532-3p, hsa-miR-31-3p, hsa-miR-626, hsa-miR-146a-5p, hsa-miR-708-3p, hsa-miR-19b-3p,
hsa-miR-335-5p, hsa-miR-520e-3p, hsa-miR-424-5p, hsa-miR-622, hsa-let-7c-5p, hsa-miR-140-3p, hsa-miR-664a-3p, hsa-miR-3620-3p, hsa-miR-15a-5p, hsa-miR-935, hsa-miR-9-3p, hsa-miR-22-3p, hsa-miR-181c-3p, hsa-miR-181a-5p, hsa-miR-135b-5p, hsa-miR-99b-3p, hsa-miR-501-5p, hsa-miR-34c-5p, hsa-miR-218-1-3p, hsa-miR-615-3p, hsa-miR-671-3p, hsa-miR-342-3p, hsa-miR-500a-3p, hsa-miR-125a-5p, hsa-miR-199a-3p,
hsa-mir-106b, hsa-miR-30c-2-3p, hsa-miR-365a-3p, hsa-miR-1287-5p, hsa-miR-628-3p, hsa-miR-130b-5p, hsa-miR-150-5p, hsa-miR-98-5p, hsa-let-7d-5p, hsa-miR-9-5p, hsa-miR-510-5p, hsa-miR-489-3p, hsa-miR-339-5p, hsa-miR-363-3p, hsa-miR-520a-3p, hsa-let-7e-5p, hsa-miR-15b-5p, hsa-miR-877-5p, hsa-miR-218-5p, hsa-miR-34a-5p, hsa-miR-429, hsa-miR-636, hsa-miR-503-5p, hsa-miR-34b-3p, hsa-miR-30b-5p,
hsa-miR-548v, hsa-miR-29a-3p, hsa-mir-31, hsa-miR-130a-3p, hsa-let-7i-5p, hsa-miR-378a-5p, hsa-miR-140-5p, hsa-miR-340-5p, hsa-miR-130b-3p, hsa-miR-204-5p, hsa-miR-106b-3p, hsa-miR-340-3p, hsa-miR-146a-3p, hsa-miR-345-5p, hsa-miR-28-3p, hsa-miR-610, hsa-miR-590-3p, hsa-miR-362-3p, hsa-miR-1303, hsa-let-7g-5p, hsa-miR-524-5p, hsa-let-7g-3p, hsa-miR-941, hsa-miR-10a-5p, hsa-miR-29b-3p,
hsa-miR-374b-5p, hsa-miR-590-5p, hsa-miR-377-3p, hsa-miR-19b-1-5p, hsa-miR-361-5p, hsa-miR-598-3p, hsa-miR-1227-3p, hsa-miR-877-3p, hsa-miR-16-5p, hsa-miR-92a-3p, hsa-miR-663a, hsa-miR-141-3p, hsa-miR-339-3p, hsa-miR-373-3p, hsa-miR-186-5p, hsa-miR-376a-3p, hsa-miR-421, hsa-miR-24-3p, hsa-miR-500a-5p, hsa-miR-146b-5p, hsa-miR-455-3p, hsa-miR-520c-3p, hsa-let-7a-5p, hsa-miR-21-5p, hsa-miR-200a-3p,
hsa-miR-7-5p, hsa-miR-497-5p, hsa-miR-758-3p, hsa-miR-25-3p, hsa-miR-324-3p, hsa-miR-433-3p, hsa-miR-409-3p, hsa-miR-199b-5p, hsa-miR-424-3p, hsa-miR-29c-3p, hsa-miR-122-5p, hsa-miR-216b-5p, hsa-miR-196b-5p, hsa-miR-361-3p, hsa-miR-206, hsa-miR-520h, hsa-miR-671-5p, hsa-miR-608, hsa-miR-149-3p, hsa-miR-3177-3p, hsa-miR-24-2-5p, hsa-miR-17-5p, hsa-miR-744-5p, hsa-miR-302a-3p, hsa-miR-331-3p,
hsa-miR-562, hsa-miR-423-3p, hsa-miR-149-5p, hsa-miR-26a-5p, hsa-miR-766-3p, hsa-miR-215-5p, hsa-miR-513a-5p, hsa-miR-151a-5p, hsa-miR-224-5p, hsa-miR-1256, hsa-miR-96-5p, hsa-miR-559, hsa-miR-505-5p, hsa-miR-3943, hsa-miR-548d-5p, hsa-miR-1262, hsa-miR-320a-3p, hsa-miR-483-3p, hsa-miR-372-3p, hsa-mir-877, hsa-miR-155-5p, hsa-mir-106a, hsa-miR-145-5p, hsa-miR-103a-3p, hsa-let-7f-5p,
hsa-miR-199a-5p, hsa-miR-212-3p, hsa-miR-454-3p, hsa-mir-328, hsa-miR-18a-5p, hsa-miR-128-3p, hsa-miR-23b-3p, hsa-miR-1-3p, hsa-miR-26b-3p, hsa-miR-760, hsa-miR-1224-3p, hsa-miR-425-5p, hsa-miR-188-5p, hsa-mir-186, hsa-miR-30c-5p, hsa-miR-381-3p, hsa-miR-138-5p, hsa-miR-519d-3p, hsa-miR-33b-5p, hsa-miR-3176, hsa-miR-595, hsa-miR-135a-5p, hsa-miR-644a, hsa-miR-328-3p, hsa-let-7c,
hsa-miR-200b-3p, hsa-miR-449a, hsa-miR-27a-3p, hsa-miR-3909, hsa-miR-30e-3p, hsa-miR-3605-3p, hsa-miR-518b, hsa-miR-137-3p, hsa-miR-629-3p, hsa-miR-216a-5p, hsa-miR-1229-3p, hsa-miR-802, hsa-miR-302c-3p, hsa-miR-183-5p, hsa-miR-330-5p, hsa-miR-296-5p, hsa-miR-1180-3p, hsa-miR-1296-5p, hsa-miR-30a-3p, hsa-miR-214-3p, hsa-miR-27b-5p, hsa-miR-18a-3p, hsa-miR-210-3p, hsa-miR-144-3p, hsa-miR-30c-1-3p,
hsa-miR-106a-5p, hsa-miR-1260b, hsa-miR-29b-2-5p, hsa-miR-203a-3p, hsa-miR-3615, hsa-mir-520c, hsa-miR-296-3p, hsa-miR-1268a, hsa-miR-652-3p, hsa-miR-376a-5p, hsa-miR-100-5p, hsa-miR-708-5p, hsa-miR-181d-5p, hsa-miR-101-3p, hsa-miR-153-3p, hsa-miR-504-5p, hsa-miR-486-5p, hsa-miR-1301-3p, hsa-let-7g, hsa-miR-17-3p, hsa-miR-106b-5p, hsa-miR-520b-3p, hsa-miR-1914-5p, hsa-miR-519c-3p, hsa-miR-134-5p,
hsa-miR-99a-3p, hsa-let-7b-5p, hsa-miR-195-5p, hsa-miR-211-5p, hsa-miR-196a-5p, hsa-miR-548b-3p, hsa-miR-193b-3p, hsa-miR-132-3p, hsa-miR-185-5p, hsa-miR-99b-5p, hsa-miR-301a-3p, hsa-miR-942-5p, hsa-miR-342-5p, hsa-miR-30a-5p, hsa-miR-30d-3p, hsa-miR-92b-5p, hsa-miR-874-3p, hsa-miR-107, hsa-miR-338-3p, hsa-miR-133b, hsa-miR-940, hsa-miR-142-3p, hsa-miR-34b-5p, hsa-miR-184, hsa-miR-324-5p,
hsa-miR-505-3p, hsa-miR-129-1-3p, hsa-miR-326, hsa-miR-516a-3p, hsa-miR-3200-3p, hsa-miR-31-5p, hsa-miR-1307-3p, hsa-let-7e, hsa-miR-192-5p, hsa-miR-33a-5p, hsa-miR-20a-3p, hsa-miR-193a-3p, hsa-miR-769-3p, hsa-miR-124-3p, hsa-miR-20b-5p, hsa-let-7d, hsa-miR-26b-5p, hsa-miR-182-5p, hsa-miR-183-3p, hsa-miR-27b-3p, hsa-miR-19a-3p, hsa-miR-1226-3p, hsa-miR-320c, hsa-miR-30d-5p, hsa-miR-191-5p,
hsa-miR-30e-5p, hsa-miR-1909-3p, hsa-miR-375-3p, hsa-miR-302b-3p, hsa-miR-494-3p, hsa-miR-93-3p, hsa-miR-744-3p, hsa-miR-1304-5p, hsa-miR-133a-3p, hsa-miR-3187-3p, hsa-miR-125b-2-3p, hsa-miR-129-5p, hsa-miR-10a-3p

microRNA set: GO0005886 plasma membrane
